Fibrocytes, Tibial articular cartilages
Homo sapiens, singleCellBase

Subtypes: Bood-borne fibrocytes
Papers: Synovial cell cross-talk with cartilage plays a major role in the pathogenesis of osteoarthritis
Tissue: Tibial articular cartilages

Markers, PMID 32616761 (1):
CD14
